Organism: Homo sapiens
Source: PathWhiz, Enrichment Map gene sets

Genes (12):
HRAS, ITPR1, MAP2K1, MAPK1, MAPK3, NFKB1, NFKBIA, PLCB1, PRKCA, PRKCB, RAF1, RELA

Pathway: Cadmium Induces DNA Synthesis and Proliferation in Macrophages
Identifier: PW109282
